Transcription factor: MESP2 (mesoderm posterior bHLH transcription factor 2)
Species: Homo sapiens
Database: ChEA3 tissue library, lymphatic
Content: genes co-expressed with the factor in samples of this tissue

Co-expressed genes (300):
TMEM59L, DLL3, NIBAN2, SERPINE1, TAF7L, POPDC3, RGMB, IRX5, EN2, CTD-3162L10.5, NEFH, IRX4, PHLDA2, ALX1, CCN2, IFNE, AC234582.2, RP5-1121H13.1, ZNF560, ARL9, SLC45A2, MTND6P3, GPC1, GCK, TMEM158,
PCDHGA12, GSTT2B, UCHL1, RTN4, RP11-270L13.1, HOXC5, LOXL2, TRNP1, PODXL2, QSOX1, DLX1, CAPN2, EVA1B, GBX2, ITGA5, SHC1, RP11-989E6.13, ARF4, FN1, PFN2, MEIS3P1, MARVELD1, CLEC11A, XXBAC-BPG32J3.22, TRAM2,
C1orf122, EVC, GPRIN1, BMP1, TMEM179, FOXL1, VGF, RIN1, RP11-80H5.5, FNDC10, SMIM45, GPX8, AOX1, FZD2, HMGA2, ARSI, MATN3, BCL2L2-PABPN1, AC009299.5, TWIST1, FBN2, SLC6A15, MEIOB, KRT8P14, FGF5,
FOXE3, ISG15, RP11-359E7.3, CDKN2A, ITGB5, IGFN1, ECM1, NRSN2, POPDC1, NHLRC1, UBTD1, ATAD3A, RP11-79P5.3, WLS, DLX2, TUBB3, C1orf53, IFNWP19, RP11-501C14.7, CNP, PLOD2, CLIC4, SYDE1, HELZ2, FKBP10,
SLC16A8, TRIB3, MT2A, NR2F6, UCN2, NPTX2, DIRAS3, TUSC3, GIPC1, GPR156, IFIT1, SIGMAR1, RPSAP1, HRH1, EXTL2, CPA4, AP2S1, RP11-1085N6.1, ITGA3, RHBDF1, RCN3, PCDHGC5, PLIN3, IL36R, ECE1,
MINPP1, SLC20A1, AC002310.11, TLCD1, LGALS3BP, NACC1, DUSP5P1, WNT5A, KRTAP2-3, OMP, SPEF1, RTN4RL1, CHPF, RAD21L1, HOXC8, VIM, SPON2, HSPB1P1, ZFR2, GPR39, PKD1, TIMP1, SRXN1, ELOVL3, ANKRD13B,
COLGALT1, GPSM1, ARPC1A, KRT8P49, C19orf81, CTB-60B18.22, RGS20, MAST2, NES, HSPA8P6, LMNA, FAM53A, IRAK1, LRRIQ1, COL25A1, NT5E, GPR62, YAP1P1, ANXA2P1, IFI6, TEX15, CKAP4, GNA11, PAK4, RP11-478C6.5,
NQO1, MEIS3P2, IFIT3, C14orf39, CTSB, DAP, CDC42BPB, CYTL1, CBARP, SPATS2L, PPP1R14B, SRPX2, RP11-163O19.8, TFPI2, AGRN, RP11-443P15.2, TNFRSF10B, SATB2, BTG4, AC009237.11, BNC1, TUBB4B, AC009133.22, NETO2, CGB7,
CGB8, CTB-60B18.10, KIAA1755, BTF3P10, MTND4P6, AC004870.5, SH2D5, BSG, CENPB, PDLIM4, ADAM15, NCLN, FOXD1, CH17-472G23.1, RIGI, RP11-708H21.1, SOX12, RP11-546B8.3, NKAPL, SLC7A11, RP1-290F12.3, PLOD1, RAC3, FKBP1A, FOXL2,
GAPDHP67, USP18, LAMB1, GPR150, SDF4, A3GALT2, SNAP25, BRME1, LRRC59, SPX, CCBE1, MAGED1, TPD52L2, TSEN34, IKBIP, COL5A2, PLAT, DAGLA, RP11-566K11.2, AARS1, TFAP2A, TRAM1L1, NAV2, PLPPR2, SH3GL1,
C1GALT1C1L, B3GALT6, RP11-529A4.7, SH3RF3, GOLM1, F3, MLLT1, SLC39A13, PLCB3, SENP3, AC006483.5, PPIAP9, TNFRSF12A, FBLL1, IL17RC, SLC9A1, PVR, BEX3, LRRC42, CCDC9B, KHSRP, ZNRF2P1, ZNF300P1, EIF4EBP1, TAF13,
CDKN2B, KLHL35, DHX33, BTC, AHCY, SHROOM2, AC009237.17, AC009238.7, FKBP14, CSPG5, ACOT7, RP11-603B24.2, PIERCE2, TENT5D, TMEM52, SPOCD1, SNPH, RAB3B, CTC-550B14.1, SLC52A2, PPIAP1, TWF1, AC005307.3, CUL4B, FADS1
